# Shigellosis

Organism: Homo sapiens
Source: Enrichr library Rare Diseases GeneRIF ARCHS4 Predictions
Set type: genes associated with a disease
Resource: https://www.ncbi.nlm.nih.gov/gene/about-generif

Genes (200):
SLK, NINJ1, HELZ2, PNPLA6, GRINA, OGFR, STK40, EIF4G1, TNIP1, CHMP4B, WDR1, SOD2, TRIM25, SZRD1, N4BP1, NDST1, STK24, CHPF2, MYOF, ICAM1, PPIF, SOCS3, SIRPA, CYFIP1, UBR4,
PLCB3, ADORA2A, KHNYN, CAST, IRAK2, IER3, PXN, IL1RN, LRP10, FOSL2, PLXNB2, MAN2B1, DNM2, APH1A, PPARD, VASP, CASP5, PIK3R5, SPHK1, B4GALT5, NFKB1, DENND5A, ARHGEF2, SLC6A6, MYO9B,
NOP9, FLNA, SUPT6H, RAB5C, TICAM1, MMP14, SBNO2, CLCF1, GPR84, GPR107, PTPN1, MOGS, MAPKAPK2, NFE2L2, TRAF1, PI4K2B, CANT1, ATXN7L3, ARAP1, PIM3, DSE, ACTR3, TRIP10, TM9SF3, MGAT4B,
HDLBP, ZFP91, UPF1, DIAPH1, ARHGAP31, NOTCH2, SURF4, PACSIN2, ZNRF2, CMTR1, MYO1E, IFNGR2, USP12, RIPK1, CEBPB, MVP, PFKFB3, FURIN, TBC1D2B, MAFG, BCL3, TMEM63B, UBE2Z, CTSZ, ISY1-RAB43,
ANXA11, SLC4A2, PPP1R18, MYH9, TRAPPC10, TLN1, RAB35, ELL, GRN, NFKB2, SQOR, CXCL3, STX11, TNF, FLII, BLTP2, RAPGEF1, GAK, CAPNS1, PTPRJ, CCR5, PLEKHM2, TFE3, ARHGEF11, TGOLN2,
TMBIM1, PRKCD, SRXN1, SEC61A1, SPSB1, TPM4, ZC3H12A, SEPTIN9, PTGS2, ADAR, CD274, ACTN4, LITAF, RNF19B, TNFAIP2, TOM1, ACTR2, ABCC1, SEC16A, MCL1, ZDHHC5, SERPINB2, FAM120A, DHX58, CCRL2,
SRC, ACSL1, SMG5, ATP13A3, ELF4, ANO6, TRIP12, IGF2R, INF2, OGFRL1, LIMK2, ETF1, BACH1, NAMPT, AMPD3, EHBP1L1, LILRB2, KDM5C, ADAM9, LAMP1, SP1, SNX9, TNFRSF1B, LASP1, TMEM127,
RAD23B, PICALM, RELB, SDF4, MSN, EHD1, GNS, ACTN1, GANAB, CAPN2, LRRC59, CTNNA1, MINK1, TLR4, NIBAN2, PDCD6IP, NUCB1, GBP2, PLAUR, SLC39A7, STAT3, MGAT1, TJP2, IL13RA1, TAOK2
